Phenotype: methioninuria
Species: Mus musculus
Database: Mouse Genome Informatics, Mammalian Phenotype annotations of single-gene genotypes
Description: excretion of excessive amounts of methionine in the urine
Identifier: MP:0031637
Synonyms: increased urinary methionine level; increased urine methionine level
Parent terms: is a aminoaciduria; is a increased methionine level

Genes whose perturbation gives this phenotype (3):
- sar (sarcosinemia autosomal recessive): sar/sar PMID:1372986
- Slc6a19 (solute carrier family 6 (neurotransmitter transporter), member 19): Slc6a19<tm1Dgen>/Slc6a19<tm1Dgen> PMID:21636576
- Whamm (WAS protein homolog associated with actin, golgi membranes and microtubules): Whamm<tm1b(KOMP)Wtsi>/Whamm<tm1b(KOMP)Wtsi> PMID:38598293
